phosphatidylinositol 5-phosphate metabolic process
Homo sapiens, Gene Ontology annotations

The chemical reactions and pathways involving phosphatidylinositol 5-phosphate.

Identifier: GO:1904562
Synonyms: phosphatidylinositol 5-phosphate metabolism
Parent terms: is a glycerophospholipid metabolic process
Aspect: biological process
Evidence codes: IC inferred by curator; IDA direct assay; ISS sequence or structural similarity

Genes annotated directly (2):
- PIKFYVE (phosphoinositide kinase, FYVE-type zinc finger containing): involved in, IC PMID:25578879; ISS
- MTMR3 (myotubularin related protein 3): involved in, IDA PMID:11676921
